Parkinson's disease 20
Homo sapiens, Rat Genome Database disease ontology annotations

An early-onset Parkinson disease that has material basis in homozygous mutation in the SYNJ1 gene on chromosome 21q22.

Identifier: DOID:0060898
Synonyms: early-onset Parkinson's disease 20; early-onset Parkinson disease 20; PARK20
Parent terms: is a autosomal recessive disease; is a early-onset Parkinson's disease
Evidence codes: IAGP association of genotype and phenotype; ISS sequence or structural similarity

Genes annotated directly (3):
- SPG11 (SPG11 vesicle trafficking associated, spatacsin): IAGP from ClinVar PMID:19105190
- SYNJ1 (synaptojanin 1): IAGP from ClinVar; IAGP from OMIM; IAGP from ClinVar PMID:16199547; 10 more
- POLG (DNA polymerase gamma, catalytic subunit): IAGP from ClinVar PMID:18414213
